Organism: Drosophila melanogaster
Source: FlyBase phenotype annotations (phenotypic class, or the anatomical structure affected)

Genes whose perturbation gives this phenotype (21):
- Abd-B (Abdominal B): Abd-B<iab8-rv5> (somatic clone) PMID:16453854; Abd-B<iab8-rv114> PMID:16453854; Abd-B<S11> (somatic clone) PMID:16453854; 22 more
- alb (alberich): alb<404>
- bcd (bicoid): bcd<unspecified>
- esc (extra sexcombs): esc<unspecified> PMID:6631324
- fs(1)N (female sterile (1) Nasrat): fs(1)N<12> PMID:1651183
- kni (knirps): kni<IIIE48>
- nanos (nanos): nanos<unspecified>; nanos<L7>
- osk (oskar): osk<unspecified>
- Pc (Polycomb): Pc<unspecified>
- Pcl (Polycomblike): Pcl<unspecified>
- psq (pipsqueak): psq<HK38> (maternal effect) PMID:8306882; psq<RV34a> (maternal effect) PMID:8306882; psq<P4> (maternal effect) PMID:8306882; 2 more
- pum (pumilio): pum<unspecified>
- put (punt): put<62> (heat sensitive) PMID:9504926; put<51> (heat sensitive) PMID:9504926; put<88> (heat sensitive) PMID:9504926; 1 more
- Raf (Raf oncogene): Raf<7> (non-rescuable maternal effect) PMID:3926563; Raf<5> PMID:3926563; Raf<6> PMID:3926563
- rl (rolled): rl<Sem> (maternal effect) PMID:8124723
- salm (spalt major): salm<unspecified>
- stau (staufen): stau<unspecified>
- swa (swallow): swa<unspecified>
- tud (tudor): tud<unspecified> (maternal effect)
- vas (vasa): vas<unspecified>
- vls (valois): vls<unspecified> (maternal effect)

Further genes annotated to more specific terms (1):
ix

Phenotype: embryonic abdominal segment 9
Any abdominal segment 9 of the embryo.
Identifier: FBbt:00000181
Parent terms: is a abdominal segment 9; is a embryonic terminal segment; part of embryonic telson
Child terms with annotated genes: male genital disc primordium (1)
